Autosomal dominant progressive external ophthalmoplegia
Homo sapiens, Orphanet rare diseases and associated genes

A rare genetic, neuro-ophthalmological disease characterized by progressive weakness of the external eye muscles, resulting in bilateral ptosis and diffuse symmetric ophthalmoparesis. Additional signs may include skeletal muscle weakness, cataracts, hearing loss, sensory axonal neuropathy, ataxia, parkinsonism, cardiomyopathy, hypogonadism and depression. It is usually less severe than autosomal recessive form.

Identifier: ORPHA:254892
Parent terms: is a Multiple mitochondrial DNA deletion syndrome; is a Neurometabolic disease; is a Progressive external ophthalmoplegia

Associated genes (5):
- POLG (DNA polymerase gamma, catalytic subunit): disease-causing germline mutation(s), PMID:11431686 PMID:20301791
- POLG2 (DNA polymerase gamma 2, accessory subunit): disease-causing germline mutation(s), PMID:21555342
- RRM2B (ribonucleotide reductase regulatory TP53 inducible subunit M2B): disease-causing germline mutation(s), PMID:21646632 PMID:19664747
- SLC25A4 (solute carrier family 25 member 4): disease-causing germline mutation(s), PMID:21519523 PMID:10926541
- TWNK (twinkle mtDNA helicase): disease-causing germline mutation(s), PMID:21519523 PMID:11431692
